Gene list: 12873988-Table1
Species: Homo sapiens
Database: Harmonizome dataset GeneSigDB Published Gene Signatures
Study: PMID:12873988
Link: http://genesigdb.org/genesigdb/signaturedetail.jsp?signatureId=12873988-Table1
Set type: PubMedID
Association: gene-PubMedID associations by PubMedID of publication reporting gene signature
Measurement: association by data aggregation

Genes (20):
ADM, ALPL, CD44, CD48, CD59, DEFA1, ENO1, ETS2, FCER1G, FCGR1A, GK, GNG10, HK3, LDHA, NAIP, PYGL, RNF10, SLPI, SNX3, TLR5
